Organism: Homo sapiens
Source: GeneSigDB
Tissue: Lung
Study organism: Human
Platform: Clontech_Atlas_13K
Source paper: PMID 15500010, table31

Genes (8):
- AIF1 (allograft inflammatory factor 1)
- CD74 (CD74 molecule)
- FCGRT (Fc gamma receptor and transporter)
- HLA-DPB1 (major histocompatibility complex, class II, DP beta 1)
- HLA-DQB1 (major histocompatibility complex, class II, DQ beta 1)
- HLA-DRA (major histocompatibility complex, class II, DR alpha)
- MST1 (macrophage stimulating 1)
- VIM (vimentin)

Signature: Lung_Oshita04_9genes
Table III. Genes closely associated with sensitivity in chemotherapy for lung cancer. This table describes expression of each genes compared to control. Four housekeeping genes were used as controls for gene expression.
